Gene set: LSM12
Species: Homo sapiens
Database: Harmonizome dataset Pathway Commons Protein-Protein Interactions
Description: LSM12 homolog (S. cerevisiae).  (NCBI Entrez Gene Database, 124801)
Link: http://www.ncbi.nlm.nih.gov/gene/124801
Set type: interacting protein
Association: protein-protein associations from low-throughput or high-throughput protein-protein interaction data
Measurement: association by data aggregation

Genes (680):
MATR3, MRPS27, POLD2, YWHAZ, ERP44, HSPG2, HSPA1B, EPB41, BZW2, EIF3A, VAPA, RPS18, EIF3H, ARL2, SEC24C, PDIA6, KRT10, XPO1, ATP5F1B, LRBA, CPSF7, RPL38, SEC23B, ITGAV, DDX21,
FDFT1, DAZAP1, HSPA8, DDX1, RPL21, PRKDC, MYL12B, EMG1, GLUD1, SEPTIN9, NAPG, OGT, H1-2, PRRC2C, RUVBL2, UBE2M, RPS10, RPS21, SERPINH1, PSMC6, RPS26, GNAI3, FLNA, AFDN, NONO,
MAP1S, USP10, ERLIN2, NRF1, SRSF2, SEC61B, PRPF40A, EIF4H, MDN1, KANK2, FAM133B, ACTB, CSTF3, KRT81, CKAP5, NUP155, FERMT3, NOP58, FLOT2, YWHAB, HDAC1, PNO1, IGF2BP3, HPDL, S100A9,
EWSR1, VPS26A, PTBP3, RBM39, ACACA, CLIC2, FLOT1, SNRPD3, FUBP1, DDX5, LDHB, CELF2, SMC4, RASAL3, RPS28, CIRBP, SNRPD1, ACTBL2, NDUFA2, PTBP1, PI4KA, KRT78, PAICS, MCM6, C1QBP,
EFTUD2, GTPBP4, HNRNPH1, RALY, DNAJC3, RNF126, TARS1, KRT18, AKR1C1, NAPA, SEH1L, KIFC1, IQGAP1, IKBKE, NUP205, MAPRE1, HSPH1, PCNA, ILF2, YWHAE, SET, RPS4X, RTCB, SNRPB2, SERTAD4,
G6PD, CLTC, RPA1, IDI1, MDH2, KRT6B, COLGALT1, ITGA4, TLN1, RPL5, LRRC59, FUS, PSMG2, RPN1, RPL30, SNRNP70, RPS6, STON2, HDLBP, SRI, GLRX3, MOGS, SLIRP, MCM2, SNAP23,
RECQL4, PABPN1, PSMB2, DSP, TUBB6, DIMT1, PHB1, LGALS1, RPL7, RPL17, PRDX6, TPM3, HSPA9, COPE, PAFAH1B2, RPS27L, CLNS1A, GMPS, TFAM, SCAF11, XAB2, LASP1, GSTK1, ALDH1B1, PPP2R2B,
CFL1, RPS23, AIMP2, MAP4, DHX9, KHDRBS1, JUN, SF3A3, RPL28, SRP14, MYL6, SUMF2, MAGT1, HSD17B4, HNRNPLL, POLR1C, ESYT2, SF1, TOR1AIP2, DDX6, SYNCRIP, NUCLEOLIN, RPS7, GART, MCCC2,
AP2M1, CSNK2A1, HNRNPK, RBM7, PARP1, NDUFA9, RTRAF, RPL23A, RPS13, HSPD1, PSMD13, YBX1, TFRC, RPA2, IMPDH2, CPNE1, NAA15, MYL4, ST13, RPL23, EPN1, IPO4, TIA1, PCBP1, RAC1,
U2AF1, HLA-A, AP2A1, SRSF3, PRMT1, CCT3, MAP7, CNN2, PSMB3, RPL4, MCRIP2, MCCC1, RPL6, ALB, UBAP2L, CLTB, PELP1, IPO5, PDAP1, GTF2I, TTLL12, CCAR1, EDEM3, SMAP2, SGO2,
FAU, ATP5F1C, TMPO, CCT4, RBM10, CNOT1, MRPL13, BAG6, STX4, EPS15, QKI, TGM2, RPLP2, PRPF19, KIDINS220, ERH, BAG2, TOR1A, ACTR3, ZC3HAV1, HSPA6, HSPA7, HMGB2, PDCD10, PSMA6,
CAND1, DHX15, YWHAH, HNRNPH2, DDX17, DCD, ACTN4, DBR1, CDC42, MRPL12, TXNDC5, HNRNPF, PSMA5, MPP1, NCBP1, G3BP1, LSM14A, CLGN, ECPAS, RPS2, HNRNPAB, NARS1, NAT10, H2BC11, ZYX,
CORO1C, ANXA1, PKM, MTDH, HMGB1, SRSF7, SUGP2, H3C2, RPL7A, THRAP3, RBM25, SKA2, MRPS28, CAPRIN1, STRAP, UBE2L3, KCNAB1, RBM12, TKT, CPSF6, FUBP3, AARS1, PSMA2, BUD31, KRT1,
RAP2B, TRMT112, LARP4B, RNMT, RCC1, RPS27, RPS8, PICALM, USP39, BROX, TRIM28, R3HCC1, H2BC12L, PHGDH, MYH9, CUL3, COMT, KRT31, MKI67, PFKP, SNRPD2, S100A7, CASC3, HNRNPL, EIF3K,
EIF3E, USP15, G3BP2, DDX47, KHSRP, KRT5, H1-4, KCNAB2, SH3RF2, RAB5C, IGF2R, SND1, EVL, GAR1, TAB2, LDLR, APOBEC3C, S100A8, PA2G4, POLDIP3, HNRNPA3, SLC25A1, CACYBP, FSCN1, BMP2K,
RPS3A, CSNK2B, RAB35, NPM1, RBM3, RPL12, AP2A2, H2AC1, SKA1, AP2B1, ACOT13, RCN2, ARF6, MTREX, XRCC5, CCT2, EIF5, SF3B3, MDC1, KRT9, TUBA1B, PRDX4, AHNAK, ZCCHC8, KRT14,
EIF3B, RBM27, KARS1, RPS3, VASP, FLNB, HCFC1, TK1, RPS12, DSTYK, CLIC5, ANXA2, CDCA4, EIF4B, PPP2R1B, RPS9, RPL35, KRT85, RPS14, SEC22B, LDHA, COPS5, SNRPA, EIF4A1, STXBP3,
VIM, TUBB, GDI2, HSPA13, EEF1B2, ATP6V1B2, H1-5, RPL22, YES1, EIF5B, TMEM43, SEC61A1, CORO1B, STOM, DDX3X, SSBP1, SDF4, SRP9, PPP4C, HNRNPA2B1, SKA3, POLD1, TUBB4B, RPL24, EIF3C,
KPNB1, PRMT5, KRT32, SNRNP200, YTHDF2, CCT8, HSP90B1, GRPEL1, SF3B1, CAP1, FEN1, POLR2C, PDHB, XRCC6, MSN, ENO1, TAF15, HSP90AA1, SLC3A2, MRTO4, PFKL, RPS16, PCCB, TTC9C, RPSA,
PTGES3, EEF2, CALM1, GOLM1, PPP2CB, PSD4, ILK, EIF4G1, HNRNPR, PPP1CA, SEPTIN2, RPL8, SDF2, DCUN1D1, RPS17, HNRNPA0, ABCF1, RBBP4, ARHGEF1, SRSF9, ACLY, EIF3L, OLA1, GALE, PGK1,
RPS11, ECH1, UBC, SNRPE, VHL, HNRNPA1, RPL29, SNRPB, ITGA5, STIP1, PRPF4, POLD3, LRPPRC, SDF2L1, RPLP0, RPS15, ATP5F1A, RPLP1, PRSS1, RPL19, PSMB5, NACA, RPL36, DNAJB11, HCFC2,
EIF3M, UBE2N, NHP2, MSH2, CSDE1, RAB11B, RPL15, PCMT1, PSMB1, RFC4, RPL31, RPL26, RPL27A, DAB2, SAR1A, EIF2S3, HNRNPDL, VPS28, YWHAQ, ALYREF, RPL14, MARK3, LCP1, RCC2, SSB,
PRDX3, PSMG1, NDUFS3, RPS15A, SFPQ, RAE1, MTHFD1L, DDX18, VCL, CALR, MPO, NUP210, SPTBN1, VPS35, CALU, TIAL1, RNH1, PRPS2, HSPA5, COPB1, ARPC4, SUB1, GSTO1, PGAM5, ILF3,
H2AZ2, CHAF1B, MRPS6, SUPT5H, DHX30, CAPZA1, RSU1, ELAVL1, PSPC1, ACACB, HYOU1, PDCD5, PRRC2A, FXR1, ARHGEF2, SCRIB, SHMT2, ITGB2, RPL37, KRT33B, PPP2CA, HMGA1, U2AF2, JUP, RBMX,
YWHAG, EIF3F, ATXN2L, KRT2, PUF60, TRAP1, TPR, PPP2R1A, EIF3I, PRKCB, TCP1, HADHA, SIPA1, PC, RPS24, PDLIM5, CAPZB, SMCHD1, SERBP1, EEF1A1, RAB7A, MARK2, PHF3, RBM14, RPL13A,
QARS, ANP32B, RPS29, DNAJB1, DLD, RECQL, CCT7, NUFIP2, RBM22, PDIA5, TARDBP, RAN, MRPS23, MRPS34, ITGB1, PPID, HNRNPU, FN1, PRDX1, RPS25, PCCA, CCT6A, CCT5, SIK2, KPNA2,
MCM3, ESYT1, MACF1, NDUFA5, HNRNPD, RPL10A, ZW10, NDUFV2, DIAPH1, PSMD11, RPL36A, ARPC3, ALDOA, TUFM, KRT16, RAP1B, EIF3D, RAB10, NECAP2, MYH10, EIF3G, SNU13, EFEMP1, CBX3, DIS3,
PABPC1, SRSF1, MCM5, FARSB, IRS4
